iModulon: FadR iModulon
Species: Escherichia coli K-12 MG1655
Database: iModulonDB, dataset precise815
Regulator: FadR
Category: Fatty Acid Metabolism
Overlap with the known regulon: precision 69%, recall 41%
Method: independent component analysis of an RNA expression compendium
Expression variance explained: 0.22%

Member genes:
- fadE (b0221): acyl-CoA dehydrogenase [Lipid transport and metabolism]
- fadM (b0443): thioesterase III [Function unknown]
- borD (b0557): DLP12 prophage; prophage lipoprotein BorD [Function unknown]
- fabA (b0954): beta-hydroxyacyl-acyl carrier protein dehydratase/isomerase [Lipid transport and metabolism]
- ymgF (b4520): inner membrane protein that interacts with cell division proteins
- fadR (b1187): DNA-binding transcriptional dual regulator FadR [Transcription]
- ynfN (b1551): Qin prophage; protein YnfN
- fadJ (b2341): 3-hydroxyacyl-CoA dehydrogenase FadJ [Lipid transport and metabolism]
- fadI (b2342): 3-ketoacyl-CoA thiolase FadI [Lipid transport and metabolism]
- fadH (b3081): 2,4-dienoyl-CoA reductase [Energy production and conversion]
- fadA (b3845): 3-ketoacyl-CoA thiolase [Lipid transport and metabolism]
- fadB (b3846): dodecenoyl-CoA delta-isomerase, enoyl-CoA hydratase, 3-hydroxybutyryl-CoA epimerase, 3-hydroxyacyl-CoA dehydrogenase [Lipid transport and metabolism]
- fabR (b3963): DNA-binding transcriptional repressor FabR [Transcription]
